PD231320
Homo sapiens, Probes & Drugs

Targets (5):
- RAB9A (RAB9A, member RAS oncogene family): biochemical pActivity 5.8
- GAA (alpha glucosidase): biochemical pActivity 4.4
- ALDH1A1 (aldehyde dehydrogenase 1 family member A1): biochemical pActivity 4.5
- GLA (galactosidase alpha): biochemical pActivity 4.5
- KDM4E (lysine demethylase 4E): biochemical pActivity 4.55
